Organism: Homo sapiens
Source: DSigDB
Evidence: PubChem bioassay activity

Targets (1):
- DRD2 (dopamine receptor D2)

Compound: TETRABENAZINE
